Human alphaherpesvirus 2 nuclear protein UL3 (gene: UL3)
Homo sapiens, Enrichr library Virus-Host PPI P-HIPSTer 2020

Set type: human proteins that interact, or are predicted to interact, with a virus or viral protein
Resource: http://phipster.org/

Genes (26):
ARHGEF4, BAG3, CDK2, CSNK2A1, CTNNB1, EGFR, ELAVL1, ESR1, EZR, FN1, GRB2, GSK3B, ITGA4, MSN, PFAS, SFN, SRC, STAT1, STAT3, TRIB3, YWHAB, YWHAE, YWHAG, YWHAH, YWHAQ,
YWHAZ
